pleiotropic defects severe early emb
Caenorhabditis elegans, WormBase phenotype annotations

Seemingly unrelated variations that concurrently occur during early embryonic development compared to control animals. In C. elegans, this can include multiple pronuclei, aberrant cytoplasmic texture, decrease in overall pace of development and osmotic sensitivity.

Identifier: WBPhenotype:0000270
Parent terms: is a other abnormality early emb

Genes whose perturbation gives this phenotype (137):
- rpl-11.1 (Large ribosomal subunit protein uL5A): (RNAi) WBPaper00025054
- mir-353 (pre-microRNA mir-353): (RNAi) WBPaper00025054
- eif-2alpha (Eukaryotic translation initiation factor 2 subunit 1): (RNAi) WBPaper00025054
- rpl-5 (Large ribosomal subunit protein uL18): (RNAi) WBPaper00025054
- rpl-24 (Large ribosomal subunit protein eL24): (RNAi) WBPaper00025054
- qars-1 (glutamine--tRNA ligase;putative glutamine--tRNA ligase): (RNAi) WBPaper00025054
- fars-3 (Phenylalanine--tRNA ligase beta subunit): (RNAi) WBPaper00025054
- F54E7.11 (ncRNA): (RNAi) WBPaper00025054
- rpl-10L (Large ribosomal subunit protein uL16): (RNAi) WBPaper00025054
- rps-14 (Small ribosomal subunit protein uS11): (RNAi) WBPaper00025054
- rpl-36 (Large ribosomal subunit protein eL36): (RNAi) WBPaper00025054
- rpl-6 (Large ribosomal subunit protein eL6): (RNAi) WBPaper00025054
- rps-5 (Small ribosomal subunit protein uS7): (RNAi) WBPaper00025054
- Y24D9A.10 (ncRNA): (RNAi) WBPaper00025054
- ife-3 (Eukaryotic translation initiation factor 4E-3): (RNAi) WBPaper00025054
- rps-21 (Small ribosomal subunit protein eS21): (RNAi) WBPaper00025054
- rps-9 (Small ribosomal subunit protein uS4): (RNAi) WBPaper00025054
- H06I04.8 (ncRNA): (RNAi) WBPaper00025054
- nhr-23 (Nuclear hormone receptor family member nhr-23): (RNAi) WBPaper00025054
- eif-3.G (Eukaryotic translation initiation factor 3 subunit G): (RNAi) WBPaper00025054
- cct-6 (T-complex protein 1 subunit zeta): (RNAi) WBPaper00025054
- rpl-18A (Large ribosomal subunit protein eL20): (RNAi) WBPaper00025054
- rps-2 (Small ribosomal subunit protein uS5): (RNAi) WBPaper00025054
- Y48G8AL.7 (Origin recognition complex subunit 6): (RNAi) WBPaper00025054
- F57B9.3 (RNA helicase): (RNAi) WBPaper00025054
- ears-1 (glutamate--tRNA ligase): (RNAi) WBPaper00025054
- rps-3 (Small ribosomal subunit protein uS3): (RNAi) WBPaper00025054
- rps-13 (Small ribosomal subunit protein uS15): (RNAi) WBPaper00025054
- rpl-9 (Large ribosomal subunit protein uL6): (RNAi) WBPaper00025054
- rpl-12 (Large ribosomal subunit protein uL11): (RNAi) WBPaper00025054
- linc-1 (ncRNA): (RNAi) WBPaper00025054
- eif-3.E (Eukaryotic translation initiation factor 3 subunit E): (RNAi) WBPaper00025054
- pars-1 (proline--tRNA ligase): (RNAi) WBPaper00025054
- rps-10 (Plectin/eS10 N-terminal domain-containing protein): (RNAi) WBPaper00025054
- B0412.6 (ncRNA): (RNAi) WBPaper00025054
- fau-1 (Ubiquitin-like domain-containing protein): (RNAi) WBPaper00025054
- D1007.20 (ncRNA): (RNAi) WBPaper00025054
- rps-17 (Small ribosomal subunit protein eS17): (RNAi) WBPaper00025054
- rpl-13 (Large ribosomal subunit protein eL13): (RNAi) WBPaper00025054
- rpl-26 (Large ribosomal subunit protein uL24): (RNAi) WBPaper00025054
- rps-27 (Small ribosomal subunit protein eS27): (RNAi) WBPaper00025054
- pcf-11 (CID domain-containing protein;Polyadenylation and cleavage factor homolog 11): (RNAi) WBPaper00025054
- rpl-19 (Large ribosomal subunit protein eL19): (RNAi) WBPaper00025054
- rps-20 (Small ribosomal subunit protein uS10): (RNAi) WBPaper00025054
- rps-15A (Ribosomal Protein, Small subunit): (RNAi) WBPaper00025054
- inf-1 (Eukaryotic initiation factor 4A): (RNAi) WBPaper00025054
- rpl-35 (Large ribosomal subunit protein uL29): (RNAi) WBPaper00025054
- rpl-17 (Large ribosomal subunit protein uL22): (RNAi) WBPaper00025054
- rps-6 (Small ribosomal subunit protein eS6): (RNAi) WBPaper00025054
- rpl-15 (Large ribosomal subunit protein eL15): (RNAi) WBPaper00025054
- tars-1 (Threonine--tRNA ligase, cytoplasmic;threonine--tRNA ligase): (RNAi) WBPaper00025054
- rpl-7 (Large ribosomal subunit protein uL30): (RNAi) WBPaper00025054
- lars-1 (Leucine--tRNA ligase): (RNAi) WBPaper00025054
- Y37E3.21 (ncRNA): (RNAi) WBPaper00025054
- rpl-39 (Large ribosomal subunit protein eL39): (RNAi) WBPaper00025054
- rpl-27 (Large ribosomal subunit protein eL27): (RNAi) WBPaper00025054
- T05G5.17 (ncRNA): (RNAi) WBPaper00025054
- rps-11 (Small ribosomal subunit protein uS17): (RNAi) WBPaper00025054
- Y24D9A.9 (ncRNA): (RNAi) WBPaper00025054
- adss-1 (Adenylosuccinate synthetase): (RNAi) WBPaper00025054
- cct-8 (CCT-theta;T-complex protein 1 subunit theta): (RNAi) WBPaper00025054
- rpl-13A (Large ribosomal subunit protein uL13): (RNAi) WBPaper00025054
- rps-23 (Small ribosomal subunit protein uS12): (RNAi) WBPaper00025054
- tag-307 (ApaG domain-containing protein): (RNAi) WBPaper00025054
- dlst-1 (Dihydrolipoyllysine-residue succinyltransferase component of 2-oxoglutarate dehydrogenase complex, mitochondrial): (RNAi) WBPaper00025054
- erfa-3 (GTP-eEF1A C-terminal domain-containing protein;Tr-type G domain-containing protein): (RNAi) WBPaper00025054
- rpl-37.2 (Large ribosomal subunit protein eL37): (RNAi) WBPaper00025054
- cct-4 (T-complex protein 1 subunit delta): (RNAi) WBPaper00025054
- hpo-18 (ATP synthase subunit epsilon, mitochondrial): (RNAi) WBPaper00025054
- K11H12.13 (ncRNA): (RNAi) WBPaper00025054
- iff-1 (Eukaryotic translation initiation factor 5A;Eukaryotic translation initiation factor 5A-1;Translation elongation factor IF5A C-terminal domain-containing protein): (RNAi) WBPaper00025054
- H06I04.9 (ncRNA): (RNAi) WBPaper00025054
- B0412.7 (ncRNA): (RNAi) WBPaper00025054
- yars-1 (Tyrosine--tRNA ligase): (RNAi) WBPaper00025054
- inx-8 (Innexin-8): (RNAi) WBPaper00025054
- rpl-23A.2 (Large ribosomal subunit protein uL23B): (RNAi) WBPaper00025054
- rps-19 (Small ribosomal subunit protein eS19): (RNAi) WBPaper00025054
- F28C6.11 (ncRNA): (RNAi) WBPaper00025054
- rps-4 (Small ribosomal subunit protein eS4): (RNAi) WBPaper00025054
- rps-28 (Small ribosomal subunit protein eS28): (RNAi) WBPaper00025054
- F11G11.13 (arginine kinase): (RNAi) WBPaper00025054
- rpl-18 (Large ribosomal subunit protein eL18): (RNAi) WBPaper00025054
- B0041.9 (ncRNA): (RNAi) WBPaper00025054
- C16A3.11 (ncRNA): (RNAi) WBPaper00025054
- prps-1 (ribose-phosphate diphosphokinase): (RNAi) WBPaper00025054
- R151.13 (ncRNA): (RNAi) WBPaper00025054
- rpl-37A (Large ribosomal subunit protein eL43): (RNAi) WBPaper00025054
- R151.12 (ncRNA): (RNAi) WBPaper00025054
- rpl-21 (Large ribosomal subunit protein eL21): (RNAi) WBPaper00025054
- Y37E3.22 (ncRNA): (RNAi) WBPaper00025054
- rpl-27A (Large ribosomal subunit protein uL15): (RNAi) WBPaper00025054
- rpl-14 (Large ribosomal subunit protein eL14): (RNAi) WBPaper00025054
- rpl-8 (Large ribosomal subunit protein uL2): (RNAi) WBPaper00025054
- rpl-31 (Large ribosomal subunit protein eL31): (RNAi) WBPaper00025054
- rps-27A (Ubiquitin-like protein 1): (RNAi) WBPaper00025054
- F11G11.15 (Ovule protein): (RNAi) WBPaper00025054
- ifg-1 (MIF4G domain-containing protein): (RNAi) WBPaper00025054
- K11H12.12 (ncRNA): (RNAi) WBPaper00025054
- rpl-4 (Large ribosomal subunit protein uL4): (RNAi) WBPaper00025054
- rpl-7A (Large ribosomal subunit protein eL8): (RNAi) WBPaper00025054
- rps-26 (Small ribosomal subunit protein eS26): (RNAi) WBPaper00025054
- cct-1 (T-complex protein 1 subunit alpha): (RNAi) WBPaper00025054
- rpl-3 (Large ribosomal subunit protein uL3): (RNAi) WBPaper00025054
- C37C3.2 (Eukaryotic translation initiation factor 5): (RNAi) WBPaper00025054
- aars-2 (Alanine--tRNA ligase, cytoplasmic): (RNAi) WBPaper00025054
- snr-6 (putative small nuclear ribonucleoprotein E): (RNAi) WBPaper00025054
- puf-11 (PUM-HD domain-containing protein): (RNAi) WBPaper00025054
- snr-4 (putative small nuclear ribonucleoprotein Sm D2): (RNAi) WBPaper00025054
- rps-29 (Small ribosomal subunit protein uS14): (RNAi) WBPaper00025054
- cct-7 (T-complex protein 1 subunit eta): (RNAi) WBPaper00025054
- glp-4 (Valine--tRNA ligase): (RNAi) WBPaper00025054
- egl-45 (Eukaryotic translation initiation factor 3 subunit A): (RNAi) WBPaper00025054
- dars-1 (Aspartate--tRNA ligase, cytoplasmic): (RNAi) WBPaper00025054
- C03H5.10 (ncRNA): (RNAi) WBPaper00025054
- rpl-37.1 (Ribosomal protein L37): (RNAi) WBPaper00025054
- cct-3 (T-complex protein 1 subunit gamma): (RNAi) WBPaper00025054
- rps-3A (Small ribosomal subunit protein eS1): (RNAi) WBPaper00025054
- B0250.7 (DUF4258 domain-containing protein): (RNAi) WBPaper00025054
- rpsa-1 (Small ribosomal subunit protein uS2): (RNAi) WBPaper00025054
- R151.11 (ncRNA): (RNAi) WBPaper00025054
- rpl-34 (Large ribosomal subunit protein eL34): (RNAi) WBPaper00025054
- snt-2 (Synaptotagmin 2): (RNAi) WBPaper00025054
- laf-1 (ATP-dependent RNA helicase laf-1): (RNAi) WBPaper00025054
- rars-1 (putative arginine--tRNA ligase, cytoplasmic): (RNAi) WBPaper00025054
- eif-3.D (Eukaryotic translation initiation factor 3 subunit D): (RNAi) WBPaper00025054
- nars-1 (Asparagine--tRNA ligase, cytoplasmic): (RNAi) WBPaper00025054
- rpl-35A (Large ribosomal subunit protein eL33): (RNAi) WBPaper00025054
- F28D1.13 (ncRNA): (RNAi) WBPaper00025054
- rps-7 (Small ribosomal subunit protein eS7): (RNAi) WBPaper00025054
- timm-23 (Mitochondrial import inner membrane translocase subunit TIM23): (RNAi) WBPaper00025054
- rpl-23 (Large ribosomal subunit protein uL14): (RNAi) WBPaper00025054
- rps-12 (Small ribosomal subunit protein eS12): (RNAi) WBPaper00025054
- rplp-1 (Large ribosomal subunit protein P1): (RNAi) WBPaper00025054
- rps-15 (Small ribosomal subunit protein uS19): (RNAi) WBPaper00025054
- sars-1 (putative serine--tRNA ligase, cytoplasmic): (RNAi) WBPaper00025054
- rpl-36A (Large ribosomal subunit protein eL42): (RNAi) WBPaper00025054
- rpl-11.2 (Large ribosomal subunit protein uL5B): (RNAi) WBPaper00025054
